positive regulation of aspartate secretion
Rattus norvegicus, Gene Ontology annotations

Any process that activates or increases the frequency, rate or extent of aspartate secretion.

Identifier: GO:1904450
Synonyms: up regulation of aspartate secretion; up-regulation of aspartate secretion; upregulation of aspartate secretion
Parent terms: is a positive regulation of organic acid transport; is a positive regulation of amino acid transport; is a positive regulation of secretion by cell; is a regulation of aspartate secretion
Regulates: positively regulates aspartate secretion
Aspect: biological process
Evidence codes: IMP mutant phenotype; ISO sequence orthology

Genes annotated directly (2):
- Slc12a2 (solute carrier family 12 member 2): acts upstream of or within, ISO
- Abat (4-aminobutyrate aminotransferase): involved in, IMP PMID:2342602
